Disease: Meckel syndrome 11
Species: Homo sapiens
Database: Alliance of Genome Resources disease annotations
Description: A Meckel syndrome that has material basis in homozygous mutation in the TMEM231 gene on chromosome 16q23.
Identifier: DOID:0061296
Synonyms: Meckel Syndrome, Type 11; MKS11
Parent terms: is a autosomal recessive disease; is a Meckel syndrome
Evidence codes: IAGP association of genotype and phenotype

Associated genes (1):
- TMEM231 (transmembrane protein 231): implicated, IAGP
